alloreactive
Homo sapiens, Harmonizome dataset GeneRIF Biological Term Annotations

Set type: biological term
Association: gene-biological term associations from literature-supported statements describing functions of genes
Measurement: association by literature curation

Genes (17):
BDNF, CASP3, CCR7, CD274, CXCL13, HLA-DPB1, HLA-G, HMOX1, IL2RA, IL7, KIR2DS1, LILRB1, MAP3K14, RAET1L, SEMA3A, TNFRSF9, VDR
